# Holoprosencephaly

Organism: Homo sapiens
Source: Human Phenotype Ontology gene annotations

Holoprosencephaly is a structural anomaly of the brain in which the developing forebrain fails to divide into two separate hemispheres and ventricles.

Genes with this phenotype in their diseases (59):
- WDR81 (WD repeat domain 81): hydrocephalus, congenital, 3, with brain anomalies (OMIM:617967, 1/5)
- DHCR7 (7-dehydrocholesterol reductase): Smith-Lemli-Opitz syndrome (ORPHA:818, occasional); Smith-Lemli-Opitz syndrome (OMIM:270400)
- TRIP13 (thyroid hormone receptor interactor 13): Mosaic variegated aneuploidy syndrome (ORPHA:1052, occasional)
- TBC1D32 (TBC1 domain family member 32): Alsahan-Harris syndrome (OMIM:621307, 1/6)
- POU1F1 (POU class 1 homeobox 1): Combined pituitary hormone deficiencies, genetic forms (ORPHA:95494, very rare)
- SHH (sonic hedgehog signaling molecule): microphthalmia, isolated, with coloboma 5 (OMIM:611638, occasional); Microform holoprosencephaly (ORPHA:280200, occasional); solitary median maxillary central incisor syndrome (OMIM:147250, frequent); 1 more
- GLI2 (GLI family zinc finger 2): holoprosencephaly 9 (OMIM:610829); Combined pituitary hormone deficiencies, genetic forms (ORPHA:95494, very rare); Microform holoprosencephaly (ORPHA:280200, occasional)
- POMGNT1 (protein O-linked mannose N-acetylglucosaminyltransferase 1 (beta 1,2-)): Muscle-eye-brain disease (ORPHA:588, occasional)
- SEMA3E (semaphorin 3E): CHARGE syndrome (ORPHA:138, occasional)
- CRPPA (CDP-L-ribitol pyrophosphorylase A): Muscle-eye-brain disease (ORPHA:588, occasional)
- TXNDC15 (thioredoxin domain containing 15): meckel syndrome 14 (OMIM:619879, 1/1)
- MTHFR (methylenetetrahydrofolate reductase): Isolated exencephaly (ORPHA:563612, frequent)
- FKRP (fukutin related protein): Muscle-eye-brain disease (ORPHA:588, occasional)
- PROP1 (PROP paired-like homeobox 1): Combined pituitary hormone deficiencies, genetic forms (ORPHA:95494, very rare)
- FOXA2 (forkhead box A2): Combined pituitary hormone deficiencies, genetic forms (ORPHA:95494, very rare)
- TGIF1 (TGFB induced factor homeobox 1): Microform holoprosencephaly (ORPHA:280200, occasional)
- PRRX1 (paired related homeobox 1): Agnathia-holoprosencephaly-situs inversus syndrome (ORPHA:990, very frequent); agnathia-otocephaly complex (OMIM:202650)
- ZIC2 (Zic family zinc finger 2): Microform holoprosencephaly (ORPHA:280200, occasional); holoprosencephaly 5 (OMIM:609637)
- DLL1 (delta like canonical Notch ligand 1): Microform holoprosencephaly (ORPHA:280200, occasional)
- CDON (cell adhesion associated, oncogene regulated): holoprosencephaly 11 (OMIM:614226); Microform holoprosencephaly (ORPHA:280200, occasional)
- CRIPTO (cripto, EGF-CFC family member): Microform holoprosencephaly (ORPHA:280200, occasional)
- FGF8 (fibroblast growth factor 8): Microform holoprosencephaly (ORPHA:280200, occasional)
- FGFR3 (fibroblast growth factor receptor 3): Thanatophoric dysplasia type 2 (ORPHA:93274, occasional)
- CNOT1 (CCR4-NOT transcription complex subunit 1): Pancreatic agenesis-holoprosencephaly syndrome (ORPHA:556955, frequent)
- BUB1B (BUB1 mitotic checkpoint serine/threonine kinase B): Mosaic variegated aneuploidy syndrome (ORPHA:1052, occasional)
- GPKOW (G-patch domain and KOW motifs): Lethal intrauterine growth restriction-cortical malformation-congenital contractures syndrome (ORPHA:2570, very frequent)
- FGFR1 (fibroblast growth factor receptor 1): Microform holoprosencephaly (ORPHA:280200, occasional)
- GLI3 (GLI family zinc finger 3): Pallister-Hall syndrome (ORPHA:672, occasional); Pallister-Hall syndrome (OMIM:146510)
- POMT2 (protein O-mannosyltransferase 2): Muscle-eye-brain disease (ORPHA:588, occasional)
- C2CD3 (C2 domain containing 3 centriole elongation regulator): orofaciodigital syndrome type 14 (OMIM:615948)
- BUB3 (BUB3 mitotic checkpoint protein): Mosaic variegated aneuploidy syndrome (ORPHA:1052, occasional)
- FKTN (fukutin): muscular dystrophy-dystroglycanopathy (congenital with brain and eye anomalies), type A, 4 (OMIM:253800, occasional); Muscle-eye-brain disease (ORPHA:588, occasional)
- PTCH1 (patched 1): holoprosencephaly 7 (OMIM:610828, 4/8); Microform holoprosencephaly (ORPHA:280200, occasional)
- VANGL2 (VANGL planar cell polarity protein 2): Isolated exencephaly (ORPHA:563612, frequent)
- B3GALNT2 (beta-1,3-N-acetylgalactosaminyltransferase 2): Muscle-eye-brain disease (ORPHA:588, occasional)
- HESX1 (HESX homeobox 1): Combined pituitary hormone deficiencies, genetic forms (ORPHA:95494, very rare)
- NODAL (nodal growth differentiation factor): Microform holoprosencephaly (ORPHA:280200, occasional)
- L1CAM (L1 cell adhesion molecule): Hydrocephalus with stenosis of the aqueduct of Sylvius (ORPHA:2182, occasional)
- BUB1 (BUB1 mitotic checkpoint serine/threonine kinase): Mosaic variegated aneuploidy syndrome (ORPHA:1052, occasional)
- SOX2 (SRY-box transcription factor 2): Anophthalmia/microphthalmia-esophageal atresia syndrome (ORPHA:77298, occasional)
- SUFU (SUFU negative regulator of hedgehog signaling): Microform holoprosencephaly (ORPHA:280200, occasional)
- LHX4 (LIM homeobox 4): Combined pituitary hormone deficiencies, genetic forms (ORPHA:95494, very rare)
- CHD7 (chromodomain helicase DNA binding protein 7): CHARGE syndrome (ORPHA:138, occasional); CHARGE syndrome (OMIM:214800, 2/144)
- DISP1 (dispatched RND transporter family member 1): Microform holoprosencephaly (ORPHA:280200, occasional)
- CEP57 (centrosomal protein 57): Mosaic variegated aneuploidy syndrome (ORPHA:1052, occasional)
- GMPPB (GDP-mannose pyrophosphorylase B): Muscle-eye-brain disease (ORPHA:588, occasional)
- HOXA2 (homeobox A2): Microtia (ORPHA:83463, occasional)
- FOXH1 (forkhead box H1): Microform holoprosencephaly (ORPHA:280200, occasional)
- POMT1 (protein O-mannosyltransferase 1): Muscle-eye-brain disease (ORPHA:588, occasional)
- CILK1 (ciliogenesis associated kinase 1): endocrine-cerebro-osteodysplasia syndrome (OMIM:612651, 3/6)
- GAS1 (growth arrest specific 1): Microform holoprosencephaly (ORPHA:280200, occasional)
- OTX2 (orthodenticle homeobox 2): Agnathia-holoprosencephaly-situs inversus syndrome (ORPHA:990, very frequent); Combined pituitary hormone deficiencies, genetic forms (ORPHA:95494, very rare)
- PPP1R12A (protein phosphatase 1 regulatory subunit 12A): genitourinary and/or brain malformation syndrome (OMIM:618820, 2/12)
- PLCH1 (phospholipase C eta 1): holoprosencephaly 14 (OMIM:619895, 3/4)
- LARGE1 (LARGE xylosyl- and glucuronyltransferase 1): Muscle-eye-brain disease (ORPHA:588, occasional)
- RB1 (RB transcriptional corepressor 1): Monosomy 13q14 syndrome (ORPHA:1587, occasional)
- SIX3 (SIX homeobox 3): Microform holoprosencephaly (ORPHA:280200, occasional); holoprosencephaly 2 (OMIM:157170)
- SALL1 (spalt like transcription factor 1): Townes-Brocks syndrome 1 (OMIM:107480, 1/8)
- ZRSR2 (zinc finger CCCH-type, RNA binding motif and serine/arginine rich 2): orofaciodigital syndrome 21 (OMIM:301132, 2/2)

Genes in whose patients this phenotype was looked for and not seen (1):
- GLI2 : postaxial polydactyly-anterior pituitary anomalies-facial dysmorphism syndrome (OMIM:615849, 0/3)

Further genes annotated to more specific terms (24):
KMT2D, TMEM107, TMEM237, SEC31A, MKS1, TMEM231, CEP290, B9D1, TMEM67, KDM6A, TCTN1, SMC1A, TCTN3, STAG2, CC2D2A, TMEM216, RAD21, TCTN2, RPGRIP1, CSPP1, B9D2, RTTN, FILIP1, RPGRIP1L

Identifier: HP:0001360
Synonyms: Single brain ventricle
Parent terms: is a Abnormal brain morphology
Child terms with annotated genes: Semilobar holoprosencephaly (10); Lobar holoprosencephaly (26); Alobar holoprosencephaly (10); Syntelencephaly (1)
